GO term: cholesterol transport
Species: Gallus gallus
Database: Gene Ontology annotations
Description: The directed movement of cholesterol, cholest-5-en-3-beta-ol, into, out of or within a cell, or between cells, by means of some agent such as a transporter or pore.
Identifier: GO:0030301
Parent terms: is a sterol transport
Child terms with annotated genes: intracellular cholesterol transport (21); cholesterol efflux (13); reverse cholesterol transport (9); cholesterol import (4)
Aspect: biological process
Evidence codes: IBA biological aspect of ancestor; IEA electronic annotation; ISS sequence or structural similarity

Genes annotated directly (3):
- APOB (apolipoprotein B): involved in, IBA; IEA
- CETP (cholesteryl ester transfer protein): involved in, IEA; ISS
- STARD3 (StAR related lipid transfer domain containing 3): involved in, IBA; IEA

Genes annotated directly: involved in, IEA (4):
- CD36 (CD36 molecule)
- NPC1 (NPC intracellular cholesterol transporter 1)
- OSBPL2 (oxysterol binding protein like 2)
- VAPB (VAMP associated protein B and C)

Further genes annotated to more specific terms (32):
ABCA1, ABCA5, ABCA7, ABCG1, ABCG4, ABCG5, ABCG8, APOA1, APOA4, APOA5, GRAMD1B, GRAMD1C, LCAT, LDLRAP1, LIPG, LOC112532644, NPC2, OSBP, PIP4K2A, RAB7A, RELCH, RILP, SCARB1, SERAC1, STAR,
STARD4, STARD5, TPCN2, TSKU, VPS4A, VPS53, VPS54
